negative regulation of tRNA processing
Mus musculus, Gene Ontology annotations

Any process that stops, prevents, or reduces the frequency, rate or extent of tRNA processing.

Identifier: GO:2000236
Synonyms: negative regulation of tRNA maturation
Parent terms: is a negative regulation of gene expression; is a negative regulation of tRNA metabolic process; is a regulation of tRNA processing
Regulates: negatively regulates tRNA processing
Aspect: biological process
Evidence codes: IEA electronic annotation; ISO sequence orthology; ISS sequence or structural similarity

Genes annotated directly (1):
- Angel2 (angel homolog 2): involved in, ISS; IEA; ISO
